Syndactyly type 3
Homo sapiens, Enrichr library Rare Diseases AutoRIF ARCHS4 Predictions

Set type: genes associated with a disease
Resource: https://amp.pharm.mssm.edu/geneshot/

Genes (200):
ZNF664, STRN4, CTIF, ARHGEF25, GBF1, SNX33, PIP5K1C, PTPRS, SCAF1, GANAB, FUBP3, SMG6, EP400, TIMP2, CCAR2, PRPF8, AP2B1, ZSWIM8, FKBP10, FBXL19, ADD1, ASXL1, TRIO, BCL9L, MTSS2,
ANO6, PRKACA, GNB1, AMOTL1, ACTN4, SKI, APP, EEF2, EIF4G1, FSTL1, ATXN2L, MBTPS1, RAB11FIP5, RALGAPB, DYNC1H1, MTOR, TRRAP, SYNGAP1, EPB41L2, KIRREL1, EXOC7, KDM5C, NCOR2, MTCL2, DDR2,
ZC3H7B, NFE2L1, HUWE1, PRRC2B, HNRNPUL1, VPS13D, GTF2IP4, SBF1, DIDO1, RAB5B, WDFY3, SELENON, COL5A2, LAMC1, GCN1, TSPAN9, SEC16A, HDLBP, ATRN, TEAD1, LLGL1, NOP9, SASH1, UPF1, TRIP12,
PRR12, SUPT6H, UBR4, NOMO1, ERF, DVL3, PRRC2A, ZDHHC5, CYTH3, AFF4, MLLT1, EFEMP2, FAM168B, ZCCHC24, SH3PXD2A, NACC2, SRCAP, ABL1, AKT1, ANKRD52, CTNND1, SREBF2, YAP1, STRN, SMG5,
PIP5K1A, TAOK2, KIF1C, ARHGEF17, PLCG1, CIC, LRP1, NOTCH2, TANC1, RAI1, ZCCHC14, SH3PXD2B, TOM1L2, EXT1, SPTBN1, CTNNA1, KHSRP, HTT, NDST1, DOCK1, SERPINH1, DDX17, CHD3, RRBP1, ARHGAP35,
SLC12A4, PHRF1, GTF2I, KDM3B, COL12A1, BLTP2, NID1, ADGRA2, POLR2A, NCKAP1, MRC2, ZFP91, GTF3C1, CLIC4, MAP4, MPRIP, LAMB1, NFATC4, TNPO2, RP11-958N24.1, DAG1, FLNA, ACIN1, MACF1, COL16A1,
DAB2IP, GPR107, PTK7, CARM1, PTPRK, FAM168A, ATN1, INPPL1, LAMB2, BCAR1, COL5A1, COL4A5, NUMA1, MYH9, TBC1D9B, PLXNB2, NLGN2, ATXN7L3, PRRX1, SLC39A7, ARHGEF11, NEURL4, SRRM2, PBX2, PKD1P1,
SPTAN1, SH3BP4, WNK1, NEO1, TMEM63B, RAD23B, MEGF8, KIF13A, AP3D1, CDC42BPB, TMEM184B, HTRA1, NACC1, SEC61A1, SIN3B, MINK1, TCF20, EVC, PLXNA1, ATP2B4, INTS1, CNOT12, UBFD1, GPC1, ATP2A2
